Organism: Macaca mulatta
Source: Gene Ontology annotations
Aspect: molecular function
Evidence codes: IBA biological aspect of ancestor; IEA electronic annotation

Genes annotated directly (4):
- SLC6A14 (solute carrier family 6 member 14): enables, IBA; IEA
- SLC38A5 (solute carrier family 38 member 5): enables, IEA
- SLC6A6 (solute carrier family 6 member 6): enables, IEA
- SLC36A1 (solute carrier family 36 member 1): enables, IEA

Further genes annotated to more specific terms (10):
- SFXN1 (sideroflexin 1)
- SLC1A4 (solute carrier family 1 member 4)
- SLC36A2 (solute carrier family 36 member 2)
- SLC36A3 (solute carrier family 36 member 3)
- SLC36A4 (solute carrier family 36 member 4)
- SLC38A3 (solute carrier family 38 member 3)
- SLC38A4 (solute carrier family 38 member 4)
- SLC38A7 (solute carrier family 38 member 7)
- SLC3A2 (solute carrier family 3 member 2)
- SLC7A8 (solute carrier family 7 member 8)

GO term: alanine transmembrane transporter activity
Enables the transfer of alanine from one side of a membrane to the other. Alanine is 2-aminopropanoic acid.
Identifier: GO:0022858
Parent terms: is a neutral L-amino acid transmembrane transporter activity; is a carboxylic acid transmembrane transporter activity
Child terms with annotated genes: L-alanine transmembrane transporter activity (9); alanine:sodium symporter activity (2)
